Compound: NAPORAFENIB
Species: Homo sapiens
Database: DGIdb

Targets (7):
- NRAS (NRAS proto-oncogene, GTPase): JAX-CKB
- RAF1 (Raf-1 proto-oncogene, serine/threonine kinase): inhibitor; GuideToPharmacology
- HRAS (HRas proto-oncogene, GTPase): JAX-CKB
- BRAF (B-Raf proto-oncogene, serine/threonine kinase): inhibitor; GuideToPharmacology, JAX-CKB
- PDGFRB (platelet derived growth factor receptor beta): inhibitor; GuideToPharmacology
- DDR1 (discoidin domain receptor tyrosine kinase 1): inhibitor; GuideToPharmacology
- DDR2 (discoidin domain receptor tyrosine kinase 2): inhibitor; GuideToPharmacology
